# male distal tip cell

Organism: Caenorhabditis elegans
Source: Alliance of Genome Resources curated wild-type expression

one of a pair of cells, situates at the distal tip of the male gonad.

Genes expressed here (1):
- arg-1 (Delta-like protein): (Nematoda Life Stage, in situ reporter) PMID:28602651

Further genes annotated to more specific terms (5):
- him-4 (EGF-like domain-containing protein;Ig-like domain-containing protein)
- ten-1 (EGF-like domain-containing protein;Teneurin-1;Tox-GHH domain-containing protein)
- lag-2 (Protein lag-2)
- hlh-2 (Helix-loop-helix protein hlh-2)
- exc-9 (Cysteine-rich protein 1)

Identifier: WBbt:0006864
Parent terms: is a distal tip cell; part of male gonad
Child terms with annotated genes: gon_male_dtc posterior (5); gon_male_dtc anterior (5)
